Organism: Mus musculus
Source: Enrichr library Allen Brain Atlas
Set type: genes expressed above or below the brain average in a brain structure
Resource: http://www.brain-map.org/

Up-regulated or higher (301):
Hopx, Plxdc1, Clec16a, Mpeg1, Zfp219, Fshr, Foxp4, Mybpc3, Slc25a18, Slc22a4, Phc2, Iglon5, Pcgf2, Paqr6, Neurod1, Pomc, Slc20a2, Foxh1, Tor3a, Cdc42ep4, Nrtn, Coro2b, Snrnp200, Galnt13, Chd7,
Foxa2, Specc1, Syvn1, B3galnt2, Tjp2, A2m, Mpp7, Frs2, Psd2, Max, Dnm3, Ppp6r2, Cdh15, Btg1, Zfp687, Triobp, Pou5f1, Fem1c, Rgl3, Snai1, Bhlha9, Cnksr3, Asph, Gdf10, Hey2,
Tmem145, Zic2, Kcnk10, St8sia2, Gprc5c, Mpzl1, Catsper1, KIAA2026, Tmem109, Timp4, Cercam, Tex261, Rasal3, Fam107a, Pelp1, Cbln1, Mnat1, Pogk, Erc1, Myod1, Astn2, Piwil4, MORC2, C1ORF21, Sned1,
Tmem177, Lgi4, Ptch1, Smc1b, Cep76, Ntn1, Rtel1, Gipc2, Casq2, Fam107b, Acot2, Igf2bp2, Tmem174, Pax6, Ablim1, Pla2g2f, Slc16a11, Corin, Htr1b, Strn3, Podnl1, Gabra6, Or51b6, Pcdhgc3, Kcnc1,
Rundc3b, Hipk2, Ebf1, Icmt, Ttll5, Zfp488, Itpripl2, Rdh11, Unk, C9ORF131, Asb2, Atp2a3, Stk17b, Cadm3, St3gal2, Smarcd2, Ms4a13, Rhod, Zic1, Dgkk, Rab43, Gpr33, Dusp10, Spatc1, Hepacam,
Lhpp, Zfp846, Gpr63, Tnc, Gpc6, Bdkrb1, Als2, Vwa5b1, Ubn2, Sox14, Cep295nl, KIAA0247, Cyth3, Homer3, Rnf43, Zfp82, En2, Cd300a, Dao, Etv4, Mmp25, Patl1, Pspc1, H4c16, Grid2,
Otog, Il16, Reln, Elovl4, C3ORF58, P2ry6, Arap1, C15ORF27, Pitpnm1, Lgr4, Atxn7l1, Ca4, Dusp5, Atn1, Fgf7, Rps6ka1, Dpf3, Srgap2, Snrk, Tcof1, Prag1, Pax3, Slc4a4, Kit, Sphk2,
Fabp2, Cd37, Exph5, Hif3a, Zbtb46, Pcdhga8, Lcat, Tbx10, LOC100507656, Tmem234, Isx, Gng13, Zfp36l1, Kcna10, Pde5a, Lrrc32, Cbln3, Ptprb, Lhx1, Phactr4, Metrn, Rnf19b, Impdh1, ZNF717, Nfatc4,
Mtus1, Foxp3, Kcnt1, Zbtb44, Ptprr, Wiz, Pim1, Arhgap31, Tex13a, Ankrd53, Kcnk1, Ptprz1, Nbr1, Selenom, B3gnt5, Hsd11b1, Trim3, Strc, Akt2, Hbegf, Slc1a6, Inpp5b, Grin2c, Ptprm, Grm4,
Plekho2, Lnx2, Acsbg1, Ski, Sebox, Them4, Pepd, Nat8b-ps, Wnt3, AMELY, Hk2, Wscd2, Pla2g2e, Prpf38b, Pon3, Adgrf2, Arhgap33, Rgs3, Cherp, Appl2, Tmem154, Prex2, Pcp2, Arl11, Man2a2,
Col18a1, Lin7a, Pycr1, Marchf4, Gja5, Card6, Snai2, Aff1, Kitl, Nobox, Tmem91, Slc41a3, Ahr, Creg1, Dap, Ptpn22, Opn3, Pkp3, Nfe2, Boc, Chn2, Lrrc18, Or1n2, Dnajc3, Nfia,
Mmp24, Mesp2, Gfm2, Celsr1, Slc35c1, Serpinb9, Trpc3, Prdm16, Slc9a5, Il2rb, Stap2, Vim, Slc9a3, Fgd3, Odf2, Dgkd, Cep72, Kank2, A4gnt, Lgr6, Pcsk6, Arhgap5, Syne1, Crtc2, Git2,
Fam117a

Down-regulated or lower (300):
Abcd1 Actr10 Agpat4 Akap11 Akt1 Alg5 Amfr Amotl1 Anapc2 Anapc5 Ankrd10 Ankrd11 Ap2m1 Apc Apc2 Hap1 Arf5 Arhgap27 Arl6ip1 Atg5 Atp13a2 Atp5mf Atp6v1a Atp6v1h Atp8b2
Atxn10 Atxn7l3 Begain Bhlhb9 Bin1 Blvra Bmpr2 Bscl2 Btrc C11ORF73 Cab39 Cacna1b Cacna2d1 Cacnb3 Camta1 Capn7 Carmil3 Ccdc124 Cd200 Cdh13 Cdk9 Cdkn2c Cer1 Chd5 Chrm3
Chrna2 Chrna7 Chst1 Cmas Col16a1 Copg2 Cops6 Cox19 Cox4i1 Cox7a2l Cpne6 Cpsf2 Creg2 Crtac1 Csmd3 Csnk1e Cspg5 Cstf2 Dbnl Ddhd1 Ddx39a Cit Dhx9 Dnajc13 Dpysl2
Dpysl5 Drc3 Dync1h1 Dynll1 Eif3d Eipr1 Elavl2 Elp3 Eml2 Enah Enpp5 Erh Erlin1 Esd Etnk1 Evl Exosc5 FAM127C Fam171b Fam50a Fam98c Fbxl2 Fbxo25 Fbxo3 Fbxw2
Fcho1 Fdps Flot2 Fscn1 Fsd1 Fstl5 Fto Gabra3 Galntl6 Gan Glyr1 Gpc1 Grin3a Gtpbp4 H2az1 Hdac11 Hdac3 Hectd2 Hirip3 Hk1 HMP19 Hsd17b11 Hsf4 Hsph1 Htt
Ica1l Ids Ipo4 Irx3 Jam3 Keap1 Kif1a Mpp1 Klhdc8a L1cam Lrp3 Lrrc7 Lta4h Ly6h Map6d1 Mapk11 Mapk8ip3 Marcksl1 Matk Mest Mmachc Mospd3 Pfn2 Mycbp2 Nap1l2
Necab2 Nfrkb Nipal3 Nme5 Noc3l Nol6 Nop56 Nova1 Nrsn1 Nsfl1c Nsun2 Ntpcr Nxf1 Nxph1 Oaz1 Olfm2 Oprl1 Oscp1 Pafah1b2 Pam Pcdh11x Pcsk1n Pdlim7 Pfdn5 Pgrmc1
Phf12 Pink1 Pip4p1 Plcl1 Pld3 Plekhb2 Pnma8b Ppia Prkacb Prkar1b Prmt1 Psma6 Psma7 Psmd1 Ptprn Rab27b Rab2a Rab3c Ralyl Ran Rap1gds1 Rars1 Rasa1 Rasgrf1 Rasgrf2
Rcan2 Rcn2 Rdx Reep5 Resp18 Rgs17 Rgs4 Rhob Snurf Robo1 Rpl10 Rpl15 Rpl23 Rpl27a Rpl35a Rpl37a Rpl5 Rpl6 Rpl7a Rpl8 Rps11 Rps16 Rps23 Rps28 Rps6
Rps8 Rtn3 Rufy2 Sart3 Scarb2 Scoc Sec61a2 Sez6l2 Sgsm1 Sh3glb2 Shoc2 Slc22a17 Slc25a11 Slc25a12 Slc30a9 Slc6a7 Smurf1 Snapc1 Snca Sntg1 Sod1 Srp72 St8sia3 Stard3nl Stard4
Stau2 Stip1 Stmn1 Stx16 Stx7 Stxbp6 Sumo1 Swi5 Syngr3 Tbc1d14 Tcea2 Tceal6 Tceal9 Tdrd7 Tfcp2 Thap4 Tmem179 Tor1aip2 Tppp Trerf1 Trex1 Tro Trp53bp1 Tsr2 Ttc3
Tubb2a Txndc5 Ube2n Ube2o Ube3a Ubr4 Uchl1 Ugdh Uqcrc1 Usp11 Usp14 Vcp Vgf Vsnl1 Vstm2b Wdr35 Wdr47 Wdr6 Ylpm1 Zbtb1 Zcchc12 Zdbf2 Zfp365 Zfyve16 ZNF483

Gene list: molecular layer of CbHCx
